Organism: Caenorhabditis elegans
Source: WormEnrichr library GO Biological Process AutoRIF
Set type: genes linked to the term through PubMed papers that mention both

Genes (28):
vab-3, lin-1, mig-5, lip-1, pop-1, cog-1, egl-20, ark-1, lin-29, bar-1, pax-2, lin-18, gsk-3, mab-5, egl-38, apr-1, pry-1, egl-5, lag-2, lin-17, lin-11, cbp-1, dsh-2, wrm-1, lin-12,
let-60, lin-39, sys-1

Gene set: negative regulation of Wnt signaling pathway (GO:0030178)
